negative regulation of membrane protein ectodomain proteolysis
Danio rerio, Gene Ontology annotations

Any process that stops, prevents, or reduces the frequency, rate or extent of membrane protein ectodomain proteolysis.

Identifier: GO:0051045
Synonyms: down regulation of membrane protein ectodomain proteolysis; down-regulation of membrane protein ectodomain proteolysis; downregulation of membrane protein ectodomain proteolysis
Parent terms: is a negative regulation of protein catabolic process; is a negative regulation of proteolysis; is a regulation of membrane protein ectodomain proteolysis
Regulates: negatively regulates membrane protein ectodomain proteolysis
Aspect: biological process
Evidence codes: IBA biological aspect of ancestor

Genes annotated directly (2):
- timp4.2 (TIMP metallopeptidase inhibitor 4, tandem duplicate 2): involved in, IBA
- timp4.3 (TIMP metallopeptidase inhibitor 4, tandem duplicate 3): involved in, IBA
